Ventricular Fibrillation
Rattus norvegicus, Rat Genome Database disease ontology annotations

A potentially lethal cardiac arrhythmia that is characterized by uncoordinated extremely rapid firing of electrical impulses (400-600/min) in HEART VENTRICLES. Such asynchronous ventricular quivering or fibrillation prevents any effective cardiac output and results in unconsciousness (SYNCOPE). It is one of the major electrocardiographic patterns seen with CARDIAC ARREST.

Identifier: DOID:9000184
Synonyms: ventricular fibrillations
Parent terms: is a Cardiac Arrhythmias
Child terms with annotated genes: Paroxysmal Ventricular Fibrillation (9)
Evidence codes: IDA direct assay; IEP expression pattern; IMP mutant phenotype; ISO sequence orthology

Genes annotated directly (25):
- Scn1b (sodium voltage-gated channel beta subunit 1): ISO from ClinVar PMID:22987075
- Scn5a (sodium voltage-gated channel alpha subunit 5): ISO PMID:11786529; ISO from ClinVar PMID:17675083
- Adora1 (adenosine A1 receptor): IDA PMID:20334814
- Myh6 (myosin heavy chain 6): ISO from ClinVar PMID:15735645
- Plau (plasminogen activator, urokinase): ISO from CTD PMID:9083243
- F2 (coagulation factor II, thrombin): ISO PMID:16649726
- Mybpc3 (myosin binding protein C3): ISO from ClinVar PMID:11499719
- Abcc9 (ATP binding cassette subfamily C member 9): IEP PMID:15115899
- Acta1 (actin, alpha 1, skeletal muscle): IEP PMID:16452123
- Fkbp1b (FKBP prolyl isomerase 1B): IEP PMID:17506935
- Tnni3 (troponin I3, cardiac type): ISO from ClinVar PMID:12860912
- Kcne2 (potassium voltage-gated channel subfamily E regulatory subunit 2): ISO from CTD PMID:10219239
- Ryr2 (ryanodine receptor 2): ISO from ClinVar PMID:12106942
- Cacnb2 (calcium voltage-gated channel auxiliary subunit beta 2): ISO from ClinVar PMID:28492532
- Hmox1 (heme oxygenase 1): ISO PMID:12958158
- Cic (capicua transcriptional repressor): ISO from ClinVar
- Scn10a (sodium voltage-gated channel alpha subunit 10): ISO from CTD PMID:20062061
- Alpk3 (alpha-kinase 3): ISO from ClinVar PMID:25741868
- Epo (erythropoietin): ISO from CTD PMID:18156309
- Egfr (epidermal growth factor receptor): treatment, IMP PMID:22028338
- Kcnj8 (potassium inwardly-rectifying channel, subfamily J, member 8): ISO from CTD PMID:19120683
- Ace (angiotensin I converting enzyme): treatment, IMP PMID:25663023
- Akap9 (A-kinase anchoring protein 9): ISO from ClinVar
- Kcnj2 (potassium inwardly-rectifying channel, subfamily J, member 2): ISO from ClinVar PMID:25741868
- Ins2 (insulin 2): ISO from CTD PMID:5348156

Further genes annotated to more specific terms (6):
Dpp6 Dsp Kcnh2 Lmna Myh7 Snta1
